# osteoblast development (GO:0002076)

Organism: Rattus norvegicus
Source: miEAA, GO Annotations indirect mature

microRNAs (3):
- rno-miR-503-5p
- rno-miR-182
- rno-miR-31a-5p
